fungiform papilla morphogenesis
Mus musculus, Gene Ontology annotations

The process in which the anatomical structures of the fungiform papilla are generated and organized. The fungiform papilla is a mushroom-shaped papilla of the tongue.

Identifier: GO:0061197
Parent terms: is a anatomical structure morphogenesis; part of tongue morphogenesis; part of fungiform papilla development
Child terms with annotated genes: fungiform papilla formation (4)
Aspect: biological process
Evidence codes: IMP mutant phenotype; ISO sequence orthology

Genes annotated directly (3):
- Shh (sonic hedgehog signaling molecule): involved in, ISO
- Six4 (sine oculis-related homeobox 4): involved in, IMP PMID:21978088
- Six1 (sine oculis-related homeobox 1): involved in, IMP PMID:21978088

Further genes annotated to more specific terms (3):
- Ctnnb1 (catenin beta 1)
- Hdac1 (histone deacetylase 1)
- Hdac2 (histone deacetylase 2)
